# PRP4

Organism: Saccharomyces cerevisiae
Source: YeastEnrichr library PPI Hubs BioGRID 2018
Set type: interaction partners of the named gene

Genes (64):
ARP2, BRR2, BUD21, CBC2, CCDC33, CCR4, CEP70, CPSF7, CRM1, CRX, DHH1, GAR1, GCN2, GIS2, LEA1, LHP1, LSM2, LSM3, LSM4, LSM5, LSM6, LSM7, LSM8, MID2, MPP10,
MPT5, NAN1, NHP2, NOP1, NOP56, NOP58, PRP19, PRP2, PRP21, PRP3, PRP31, PRP6, PRP8, RPA49, RPS17A, RRP36, RRP9, SAS10, SMB1, SMD2, SME1, SMX2, SMX3, SNR14, SNR6,
SNR7-L, SNR7-S, SNU114, SNU13, SNU23, SNU66, SPP381, SSA1, STI1, TADA2A, TRIM27, USHBP1, UTP8, YRA1
